Organism: Danio rerio
Source: FishEnrichr library Anatomy GeneRIF Predicted zscore
Set type: genes predicted for the term from their co-expression with genes already linked to it

Genes (30):
- nxph1 (neurexophilin 1)
- chn1 (chimerin 1)
- isl1a (ISL LIM homeobox 1a)
- grid2 (glutamate ionotropic receptor delta type subunit 2)
- slc6a5 (solute carrier family 6 member 5)
- six3b (SIX homeobox 3b)
- dpysl3 (dihydropyrimidinase like 3)
- bhlhe22 (basic helix-loop-helix family, member e22)
- otpb (orthopedia homeobox b)
- tbx2a (T-box transcription factor 2a)
- nr2e1 (nuclear receptor subfamily 2, group E, member 1)
- gsx1 (GS homeobox 1)
- dbx1b (developing brain homeobox 1b)
- nr2f1a (nuclear receptor subfamily 2, group F, member 1a)
- otx2b (orthodenticle homeobox 2b)
- prdm12b (PR domain containing 12b)
- mab21l1 (mab-21-like 1)
- isl2a (ISL LIM homeobox 2a)
- stmn2b (stathmin 2b)
- neurog1 (neurogenin 1)
- ascl1a (achaete-scute family bHLH transcription factor 1a)
- irx4a (iroquois homeobox 4a)
- dla (deltaA)
- sox4a (SRY-box transcription factor 4a)
- tcf7l2 (transcription factor 7 like 2)
- gap43 (growth associated protein 43)
- dmbx1a (diencephalon/mesencephalon homeobox 1a)
- fzd3a (frizzled class receptor 3a)
- cntn2 (contactin 2)
- ascl1b (achaete-scute family bHLH transcription factor 1b)

Gene list: preoptic area
